tyrosyl-tRNA aminoacylation
Dictyostelium discoideum, Gene Ontology annotations

The process of coupling tyrosine to tyrosyl-tRNA, catalyzed by tyrosyl-tRNA synthetase. The tyrosyl-tRNA synthetase is a class-I synthetase. The activated amino acid is transferred to the 2'-OH group of a tyrosine-accetping tRNA. The 2'-O-aminoacyl-tRNA will ultimately migrate to the 3' position via transesterification.

Identifier: GO:0006437
Parent terms: is a tRNA aminoacylation for protein translation
Child terms with annotated genes: mitochondrial tyrosyl-tRNA aminoacylation (1)
Aspect: biological process
Evidence codes: IBA biological aspect of ancestor; IEA electronic annotation; ISS sequence or structural similarity

Genes annotated directly (2):
- mtyrS (tyrosine-tRNA ligase): acts upstream of or within, ISS | involved in, IEA
- tyrS (tyrosine-tRNA ligase): acts upstream of or within, ISS | involved in, IBA
